Organism: Homo sapiens
Source: ChEA3 tissue library, pancreas
Content: genes co-expressed with the factor in samples of this tissue

Co-expressed genes (300):
CYLD, CPEB4, ZNF197, CPEB3, RAB21, KLHL28, ATOSA, RP3-403A15.5, CREBRF, CRY2, MAP3K2, C9orf72, HLF, ZNF800, MARK1, SECISBP2L, SAMD8, BRAF, OTUD1, FBXL3, STXBP5L, NAPB, ZNF568, NR1D2, MOAP1,
RAB22A, ZNF721, PCDHB4, FBXO25, PJA2, CCDC149, RNF180, MTMR3, KDM4C, RSBN1, TMF1, JMY, LZTFL1, WDR37, SOWAHA, KCTD18, RAB39B, DPP8, DYRK1A, PHF3, SESN1, RGPD8, NIM1K, TOX, TRAF6,
MCPH1, FNIP1, POLI, GPRASP1, TBC1D15, SNRK, RLF, BRAP, PCDHA3, DOP1A, CLGN, DNAJB14, RALGAPA1, UBE2D3, GPRIN3, HIPK1, PTBP2, RICTOR, ARPP19, SEC24D, ELF2, PELI2, EPC2, KLHL24, PTEN,
FSD1L, ZRANB1, SETBP1, RUFY3, ACP3, TSPYL2, SARAF, PPP3CC, EPM2AIP1, SUCO, AFTPH, RCOR3, FOXN3, RCAN3, PDZD8, FHIP2A, HIPK3, LRP2BP, RELCH, EPC1, KATNAL1, LMO2, RC3H1, USP2, PCM1,
FEM1C, CAPN7, LHFPL4, TMOD1, MACO1, AKAP6, GPATCH2L, IPMK, YTHDC1, ARMCX4, RHOQ, PPM1A, UBL3, RORC, ZNF25, ZFP28, RRAGD, TMX4, SOBP, ZNF24, ZNF141, NAA30, DDX24, SENP6, BBS4,
RGPD6, DCAF10, PCDH17, SAMTOR, ICA1L, USP30, ZYG11B, KLF9, NAP1L5, EIF4E3, STX12, MCTP2, HMGCLL1, LONRF2, RASGEF1B, MTMR10, MEF2A, TTC8, BTBD8, EPB41L3, SOS2, DYNLT3, KCNG3, TMEM200A, KCNAB1,
KDM7A, SNX13, CAND2, PLEKHA1, RORB, TTBK2, TERF2IP, BLTP1, SERINC1, XRN1, ARFGEF3, CSGALNACT2, ZNF433, DYNC1I1, EML5, NR3C2, ELL2, KCND3, FOXO1, CCNI, TAPT1, SYT4, HDAC1P2, USP38, ZFAND4,
RNMT, SLC35F4, SETD2, KIAA0232, ZNF148, ZFAND5, RP11-382A20.3, IDS, CACNB2, RNF19A, FAM135B, THAP5, PTPN4, CHD9, APC, RAB11FIP2, GDAP1, GAB2, RCBTB1, JMJD1C, BLTP3B, CIPC, DGKE, NAP1L2, TMEM132D,
TMEM170B, TMOD2, ZC3H12C, ATRNL1, LRRC37B, KLF11, SAR1B, SYT11, GABARAPL1, TOGARAM1, RNF139, CDS2, DNAJB9, VPS13C, YPEL2, SGSM1, FEM1B, TNKS, ANKRD6, RYBP, RUNDC3A, FOXJ3, NAT16, TMEM167B, GNPDA2,
ECPAS, UBR3, TMEM106B, TEF, ZNF555, GGA2, EFL1P1, RAB33B, PDE4D, PARP8, WDR17, BHMT2, PLEKHM3, FRY, TBC1D4, ZCCHC18, BCL2L11, SH3GLB1, PER3, RNF6, CDC14A, CHIC1, RBM11, HAPSTR1, ZNF175,
ZBTB21, CCDC181, FMN2, TADA2B, DENND4A, NCOA1, BTAF1, SFMBT1, TSNAX, FNIP2, ZZEF1, CSDE1, RMP64, BTBD3, HIVEP2, ZDHHC17, ZCCHC2, RPS6KA3, CIRBP, TMEM178B, SNAP25, MYEF2, SEMA6D, PCGF5, HERC1,
ZNF639, SEC22C, CDK5R1, NR3C1, PLEKHF2, MYO3A, ILDR2, MTCL3, WAC, KDM3A, ANKRD42, MFSD6, PPM1L, CRMP1, UBE2J1, ZNF483, TTC3, UBN2, SLU7, IPPK, DNAJC3, KIAA0408, NBEA, THUMPD3, LRRFIP2

Transcription factor: RORA (RAR related orphan receptor A)
